Organism: Rattus norvegicus
Source: miEAA, GO Annotations indirect mature

microRNAs (2):
rno-miR-1-3p rno-miR-30a-5p

microRNA set: brush border membrane (GO:0031526)
